Gene list: Detrusor Smooth Muscle Cell Of bladder - Urinary Bladder
Species: Homo sapiens
Database: Enrichr library HuBMAP ASCTplusB augmented 2022
Set type: marker genes of a cell type
Resource: https://hubmapconsortium.github.io/ccf-asct-reporter/

Genes (102):
- PLVAP (plasmalemma vesicle associated protein)
- FCGR2C (Fc gamma receptor IIc (gene/pseudogene))
- SOSTDC1 (sclerostin domain containing 1)
- MEF2C (myocyte enhancer factor 2C)
- ZNF586 (zinc finger protein 586)
- FGF9 (fibroblast growth factor 9)
- COL6A6 (collagen type VI alpha 6 chain)
- SIGLEC6 (sialic acid binding Ig like lectin 6)
- DES (desmin)
- ASTN1 (astrotactin 1)
- IGF1 (insulin like growth factor 1)
- STK32B (serine/threonine kinase 32B)
- PDSS1P1 (decaprenyl diphosphate synthase subunit 1 pseudogene 1)
- ASPN (asporin)
- ITGA8 (integrin subunit alpha 8)
- SORCS1 (sortilin related VPS10 domain containing receptor 1)
- CD93 (CD93 molecule)
- CCDC8 (coiled-coil domain containing 8 subunit of 3M complex)
- CRYAB (crystallin alpha B)
- TTN (titin)
- CHRM2 (cholinergic receptor muscarinic 2)
- SCN7A (sodium voltage-gated channel alpha subunit 7)
- TRDN (triadin)
- COL6A5 (collagen type VI alpha 5 chain)
- TMEM176A (transmembrane protein 176A)
- HEPH (hephaestin)
- LCP2 (lymphocyte cytosolic protein 2)
- ACKR1 (atypical chemokine receptor 1 (Duffy blood group))
- ITM2A (integral membrane protein 2A)
- COL14A1 (collagen type XIV alpha 1 chain)
- SPARCL1 (SPARC like 1)
- IL1RAPL1 (interleukin 1 receptor accessory protein like 1)
- DOK2 (docking protein 2)
- PPBP (pro-platelet basic protein)
- PLN (phospholamban)
- SLC15A5 (solute carrier family 15 member 5)
- MS4A4A (membrane spanning 4-domains A4A)
- HSPB2 (heat shock protein family B (small) member 2)
- ALAS2 (5'-aminolevulinate synthase 2)
- CCL2 (C-C motif chemokine ligand 2)
- HSPA7 (heat shock protein family A (Hsp70) member 7 (pseudogene))
- SBSPON (somatomedin B and thrombospondin type 1 domain containing)
- BPIFA3 (BPI fold containing family A member 3)
- TSPAN32 (tetraspanin 32)
- TMEM100 (transmembrane protein 100)
- HBG2 (hemoglobin subunit gamma 2)
- PTGS1 (prostaglandin-endoperoxide synthase 1)
- CYTH4 (cytohesin 4)
- P2RX1 (purinergic receptor P2X 1)
- TRIM72 (tripartite motif containing 72)
- ALX4 (ALX homeobox 4)
- AHSP (alpha hemoglobin stabilizing protein)
- ABCA9 (ATP binding cassette subfamily A member 9)
- VSTM4 (V-set and transmembrane domain containing 4)
- COL15A1 (collagen type XV alpha 1 chain)
- ADAMTS10 (ADAM metallopeptidase with thrombospondin type 1 motif 10)
- ITIH5 (inter-alpha-trypsin inhibitor heavy chain 5)
- GIMAP8 (GTPase, IMAP family member 8)
- DCN (decorin)
- PLXDC1 (plexin domain containing 1)
- CCND2 (cyclin D2)
- FAIM2 (Fas apoptotic inhibitory molecule 2)
- ACTA2-AS1 (ACTA2 antisense RNA 1)
- COL21A1 (collagen type XXI alpha 1 chain)
- HSPB7 (heat shock protein family B (small) member 7)
- ABCC9 (ATP binding cassette subfamily C member 9)
- VSIG4 (V-set and immunoglobulin domain containing 4)
- TRAC (T cell receptor alpha constant)
- HSPB3 (heat shock protein family B (small) member 3)
- MYH8 (myosin heavy chain 8)
- UNC80 (unc-80 subunit of NALCN channel complex)
- MYO18B (myosin XVIIIB)
- ITGA11 (integrin subunit alpha 11)
- LRRC55 (leucine rich repeat containing 55)
- APLNR (apelin receptor)
- CMKLR1 (chemerin chemokine-like receptor 1)
- HLA-DQA1 (major histocompatibility complex, class II, DQ alpha 1)
- LARP4P (LARP4 pseudogene)
- CTD-2206N4.4
- GIMAP6 (GTPase, IMAP family member 6)
- CNN1 (calponin 1)
- NEB (nebulin)
- AC104389.1
- FCF1P5 (FCF1 pseudogene 5)
- TMEM119 (transmembrane protein 119)
- MS4A2 (membrane spanning 4-domains A2)
- STAB1 (stabilin 1)
- FIBIN (fin bud initiation factor homolog)
- SLC4A1 (solute carrier family 4 member 1 (Diego blood group))
- SGIP1 (SH3GL interacting endocytic adaptor 1)
- TYROBP (transmembrane immune signaling adaptor TYROBP)
- ELN (elastin)
- BCL6B (BCL6B transcription repressor)
- ZNF333 (zinc finger protein 333)
- CLSTN2 (calsyntenin 2)
- BRINP3 (BMP/retinoic acid inducible neural specific 3)
- COL1A2 (collagen type I alpha 2 chain)
- GYPC (glycophorin C (Gerbich blood group))
- HBB (hemoglobin subunit beta)
- IL33R (interleukin 33 receptor)
- LRRC7 (leucine rich repeat containing 7)
- OGN (osteoglycin)
